Gene list: PMC8011569 F4
Species: Homo sapiens
Database: Enrichr library PFOCR Pathways 2023
Study: PMC8011569
Set type: genes read from a pathway figure of a published paper
Resource: https://pfocr.wikipathways.org/

Genes (14):
- SRD5A1 (steroid 5 alpha-reductase 1)
- HSD17B3 (hydroxysteroid 17-beta dehydrogenase 3)
- HSD3B2 (hydroxy-delta-5-steroid dehydrogenase, 3 beta- and steroid delta-isomerase 2)
- MET (MET proto-oncogene, receptor tyrosine kinase)
- HSD3B6
- HSD17B4 (hydroxysteroid 17-beta dehydrogenase 4)
- CYP11A1 (cytochrome P450 family 11 subfamily A member 1)
- FDX1 (ferredoxin 1)
- CYP17A1 (cytochrome P450 family 17 subfamily A member 1)
- STAR (steroidogenic acute regulatory protein)
- HSD17B8 (hydroxysteroid 17-beta dehydrogenase 8)
- HSD3B1 (hydroxy-delta-5-steroid dehydrogenase, 3 beta- and steroid delta-isomerase 1)
- HSD3B3
- FDXR (ferredoxin reductase)
